cell migration involved in heart formation (GO:0060974)
Gallus gallus, miEAA, GO Annotations indirect mature

microRNAs (1):
gga-miR-221-3p
